integral component of membrane
Mus musculus, miEAA, miRPathDB GO Cellular component mature

microRNAs (8):
mmu-miR-1191b-3p, mmu-miR-142a-5p, mmu-miR-186-5p, mmu-miR-1901, mmu-miR-1960, mmu-miR-3058-5p, mmu-miR-33-5p, mmu-miR-7650-3p
